Adrenal Hyperplasia, Congenital
Homo sapiens, Comparative Toxicogenomics Database

Identifier: MESH:D000312

Marker or mechanism genes (9):
- CYP17A1 (cytochrome P450 family 17 subfamily A member 1): PMID 18645707
- POR (cytochrome p450 oxidoreductase): PMID 18559916
- AVPR2 (arginine vasopressin receptor 2): PMID 17218722
- PRKAR1A (protein kinase cAMP-dependent type I regulatory subunit alpha): PMID 15521956
- HSD3B2 (hydroxy-delta-5-steroid dehydrogenase, 3 beta- and steroid delta-isomerase 2): PMID 18252794
- HTR4 (5-hydroxytryptamine receptor 4): PMID 17218722
- PDE8B (phosphodiesterase 8B): PMID 18272904
- CYP21A2 (cytochrome P450 family 21 subfamily A member 2): PMID 16705555, 18445671
- AVPR1A (arginine vasopressin receptor 1A): PMID 17218722
